regulation of plant-type cell wall cellulose biosynthetic process
Arabidopsis thaliana, Gene Ontology annotations

Any process that modulates the frequency, rate or extent of plant-type cell wall cellulose biosynthetic process.

Identifier: GO:2001009
Synonyms: regulation of cell wall cellulose biosynthesis
Parent terms: is a regulation of cell wall macromolecule metabolic process; is a regulation of cellulose biosynthetic process
Regulates: regulates plant-type cell wall cellulose biosynthetic process
Child terms with annotated genes: positive regulation of plant-type cell wall cellulose biosynthetic process (1)
Aspect: biological process
Evidence codes: IBA biological aspect of ancestor; IGI genetic interaction; IMP mutant phenotype

Genes annotated directly (6):
- AT2G41770 (transmembrane protein, putative (DUF288)): involved in, IMP PMID:27277162
- AT3G57420 (transmembrane protein, putative (DUF288)): involved in, IMP PMID:27277162
- AT5G06610 (lipase (DUF620)): acts upstream of or within, IGI with AT1G58070 PMID:30692538
- KOB1 (elongation defective 1 protein / ELD1 protein): involved in, IMP PMID:24995569; IBA
- RAC10 (RAC-like 10): acts upstream of or within, IGI with AT5G06610 PMID:30692538
- SFR6 (sensitive to freezing 6): acts upstream of or within, IGI with COB PMID:26655738
